# negative regulation of TORC1 signaling

Organism: Mus musculus
Source: Gene Ontology annotations
Aspect: biological process
Evidence codes: IBA biological aspect of ancestor; IDA direct assay; IEA electronic annotation; IMP mutant phenotype; ISO sequence orthology; ISS sequence or structural similarity

Any process that stops, prevents or reduces the frequency, rate or extent of TORC1 signaling.

Genes annotated directly (34):
- Mapk3 (mitogen-activated protein kinase 3): acts upstream of or within, ISO | involved in, IEA; ISO
- Rnf167 (ring finger protein 167): acts upstream of or within, ISO | involved in, ISS; IEA; ISO
- Sirt1 (sirtuin 1): involved in, IDA PMID:39695235
- Atm (ataxia telangiectasia mutated): involved in, IMP (part of cellular response to nitrosative stress) PMID:23878245; IBA; IEA; ISO
- Castor1 (cytosolic arginine sensor for mTORC1 subunit 1): acts upstream of or within, ISO | involved in, ISS; IBA; IEA; ISO
- Depdc5 (DEP domain containing 5): involved in, ISS; IBA; ISO
- Usp7 (ubiquitin specific peptidase 7): acts upstream of or within, ISO | involved in, ISO
- Spaar (small regulatory polypeptide of amino acid response): involved in, IMP PMID:28024296; IEA; ISO
- Szt2 (SZT2 subunit of KICSTOR complex): involved in, IMP PMID:28199306; IMP PMID:28199315; ISS; IBA; 2 more
- Ywhag (tyrosine 3-monooxygenase/tryptophan 5-monooxygenase activation protein, gamma polypeptide): acts upstream of or within, ISO | involved in, IEA; ISO
- Castor2 (cytosolic arginine sensor for mTORC1 subunit 2): involved in, ISS; IBA; IEA
- Tulp3 (TUB like protein 3): involved in, IDA PMID:39695235
- Deptor (DEP domain containing MTOR-interacting protein): involved in, ISS; IBA; ISO
- Ube2w (ubiquitin-conjugating enzyme E2W (putative)): involved in, ISO
- Rnf152 (ring finger protein 152): acts upstream of or within, ISO | involved in, IMP PMID:25936802; IEA; ISS; IBA; 1 more
- Pten (phosphatase and tensin homolog): acts upstream of or within, IMP PMID:29057879
- Sesn2 (sestrin 2): acts upstream of or within, ISO | involved in, IMP PMID:24947615; IMP PMID:25259925; IBA; IEA; 1 more
- Alg13 (asparagine-linked glycosylation 13): acts upstream of or within, IMP (occurs in cerebral cortex; has input PR:000050320; has output PR:000050321) PMID:30872163; IMP (occurs in hippocampus; has input PR:000050320; has output PR:000050321) PMID:30872163
- Prkaa2 (protein kinase, AMP-activated, alpha 2 catalytic subunit): acts upstream of or within, ISO | involved in, IDA PMID:32912901; IDA PMID:39695235; IBA; IEA; 1 more
- Sesn3 (sestrin 3): involved in, IMP PMID:25259925; ISS; IBA; IEA; 1 more
- Prkaa1 (protein kinase, AMP-activated, alpha 1 catalytic subunit): acts upstream of or within, ISO | involved in, IDA PMID:32912901; IDA PMID:39695235; IBA; IEA; 1 more
- Atxn3 (ataxin 3): acts upstream of or within, ISO | involved in, ISS; IBA; IEA; ISO
- Nprl2 (NPR2 like, GATOR1 complex subunit): involved in, IMP PMID:26166573; IMP PMID:29768191; IBA; IEA; 1 more
- Tsc2 (TSC complex subunit 2): involved in, IDA PMID:12820960; IMP (part of cellular response to nitrosative stress) PMID:23878245; IDA PMID:24529379; IBA; 1 more
- Psenen (presenilin enhancer gamma secretase subunit): involved in, IDA PMID:35197629
- Sar1a (secretion associated Ras related GTPase 1A): involved in, ISO
- Sesn1 (sestrin 1): involved in, IMP PMID:25259925; ISS; IBA; IEA; 1 more
- Tsc1 (TSC complex subunit 1): involved in, ISS; ISO
- Ube3a (ubiquitin protein ligase E3A): involved in, IDA PMID:30020076
- Kptn (kaptin): involved in, ISS; IBA; ISO
- Vhl (von Hippel-Lindau tumor suppressor): involved in, ISS; ISO
- Peli1 (pellino 1): acts upstream of or within, ISO | involved in, IEA; ISO
- Ube2n (ubiquitin-conjugating enzyme E2N): involved in, IEA
- Sting1 (stimulator of interferon response cGAMP interactor 1): involved in, IDA PMID:40185098; IEA; ISO

Genes annotated directly: acts upstream of or within, ISO (21):
Otub1, Usp4, Mat2a, Stambpl1, Rbx1, Pim1, Cul1, Btrc, Mtor, Csnk1a1, Klhl22, Gpr155, Akt1, Srms, Src, Rps6kb1, Wdr24, Cul3, Samtor, Prmt1, Syk

Genes annotated directly: involved in, ISS; IBA; IEA; ISO (4):
- Itfg2 (integrin alpha FG-GAP repeat containing 2)
- Kics2 (KICSTOR subunit 2)
- Akt1s1 (AKT1 substrate 1)
- Nprl3 (nitrogen permease regulator-like 3)

Genes annotated directly: involved in, IEA; ISO (4):
Sar1b, Stk11, Ube2d1, Ywhaz

Genes annotated directly: involved in, ISS; IEA; ISO (8):
Gabarap, Nlk, Npc1, Otud7b, Prkaca, Prkacb, Tbc1d7, Tbk1

Identifier: GO:1904262
Synonyms: down regulation of TORC1 signal transduction; down regulation of TORC1 signaling; down-regulation of TORC1 signal transduction; down-regulation of TORC1 signaling; downregulation of TORC1 signal transduction; downregulation of TORC1 signaling
Parent terms: is a negative regulation of TOR signaling; is a regulation of TORC1 signaling
Regulates: negatively regulates TORC1 signaling
